RNA polymerase II transcription regulator complex
Arabidopsis thaliana, Gene Ontology annotations

A transcription factor complex that acts at a regulatory region of a gene transcribed by RNA polymerase II.

Identifier: GO:0090575
Parent terms: is a transcription regulator complex; is a nuclear protein-containing complex
Child terms with annotated genes: transcription factor TFIIH core complex (7); transcription factor TFIID complex (21); transcription factor TFIIA complex (4); transcription factor TFIIE complex (4); transcription factor TFIIF complex (3); transcription factor TFIIH holo complex (14); CCAAT-binding factor complex (21); core mediator complex (10); transcription factor TFIIK complex (4)
Aspect: cellular component
Evidence codes: IBA biological aspect of ancestor; IEA electronic annotation; IPI physical interaction

Genes annotated directly (3):
- NPR1 (regulatory protein (NPR1)): part of, IPI PMID:12084833
- AHBP-1B (bZIP transcription factor family protein): part of, IPI PMID:12084833
- TAF2 (TBP-associated factor 2): part of, IEA

Genes annotated directly: part of, IBA (20):
- AT1G10585 (basic helix-loop-helix (bHLH) DNA-binding superfamily protein)
- AT1G10586 (basic helix-loop-helix (bHLH) DNA-binding superfamily protein)
- AT1G12540 (basic helix-loop-helix (bHLH) DNA-binding superfamily protein)
- AT1G62975 (basic helix-loop-helix (bHLH) DNA-binding superfamily protein)
- AT1G71200 (basic helix-loop-helix (bHLH) DNA-binding superfamily protein)
- AT4G20970 (basic helix-loop-helix (bHLH) DNA-binding superfamily protein)
- AT4G25400 (basic helix-loop-helix (bHLH) DNA-binding superfamily protein)
- AT4G25410 (basic helix-loop-helix (bHLH) DNA-binding superfamily protein)
- AT5G51780 (basic helix-loop-helix (bHLH) DNA-binding superfamily protein)
- AT5G51790 (basic helix-loop-helix (bHLH) DNA-binding superfamily protein)
- ATE2F2 (winged-helix DNA-binding transcription factor family protein)
- BHLH100 (basic helix-loop-helix protein 100)
- BHLH101 (basic helix-loop-helix (bHLH) DNA-binding superfamily protein)
- bHLH38 (basic helix-loop-helix (bHLH) DNA-binding superfamily protein)
- bHLH39 (basic helix-loop-helix (bHLH) DNA-binding superfamily protein)
- DEL1 (DP-E2F-like 1)
- DEL2 (DP-E2F-like 2)
- DEL3 (DP-E2F-like protein 3)
- E2F1 (E2F transcription factor 1)
- E2F3 (E2F transcription factor 3)

Further genes annotated to more specific terms (74):
- AT1G75510 (Transcription initiation factor IIF, beta subunit)
- AT5G03220 (Mediator complex, subunit Med7)
- AT4G30825 (Tetratricopeptide repeat (TPR)-like superfamily protein)
- AT4G20810 (transcription initiation factor IIE (TFIIE) alpha subunit family protein / general transcription factor TFIIE family protein)
- AT1G07480 (Transcription factor IIA, alpha/beta subunit)
- MED6 (RNA polymerase transcriptional regulation mediator-like protein)
- TAF4B (TBP-associated factor 4B)
- CDKD1;1 (cyclin-dependent kinase D1;1)
- AT5G15570 (Bromodomain transcription factor)
- AT1G31240 (Bromodomain transcription factor)
- NF-YA8 (nuclear factor Y, subunit A8)
- LEC1 (Histone superfamily protein)
- TAFII15 (TBP-associated factor II 15)
- NF-YA9 (nuclear factor Y, subunit A9)
- CYCH;1 (cyclin H;1)
- AT2G22370 (mediator of RNA polymerase II transcription subunit)
- AT2G28230 (TATA-binding related factor (TRF) of subunit 20 of Mediator complex)
- AT4G09070 (TATA-binding related factor (TRF) of subunit 20 of Mediator complex)
- HAF2 (histone acetyltransferase of the TAFII250 family 2)
- AT5G20170 (RNA polymerase II transcription mediator)
- TAF5 (TBP-associated factor 5)
- AT1G55750 (BSD domain (BTF2-like transcription factors, Synapse-associated proteins and DOS2-like proteins))
- NF-YB1 (nuclear factor Y, subunit B1)
- AT4G20340 (Transcription factor TFIIE, alpha subunit)
- AT5G02850 (hydroxyproline-rich glycoprotein family protein)
- TAFII59 (TATA BOX ASSOCIATED FACTOR II 59)
- TAF11b (TBP-associated factor 11B)
- NF-YA6 (nuclear factor Y, subunit A6)
- NF-YC1 (nuclear factor Y, subunit C1)
- NF-YA2 (nuclear factor Y, subunit A2)
- TAF8 (TBP-associated factor 8)
- TAF7 (TBP-associated factor 7)
- TAF6B (TBP-ASSOCIATED FACTOR 6B)
- AT1G62886 (Nucleotide excision repair, TFIIH, subunit TTDA)
- NF-YB8 (nuclear factor Y, subunit B8)
- AT1G12400 (Nucleotide excision repair, TFIIH, subunit TTDA)
- AT4G20330 (Transcription initiation factor TFIIE, beta subunit)
- AT5G03500 (Mediator complex, subunit Med7)
- TAF12 (TBP-associated factor 12)
- TAF11 (TBP-associated factor 11)
- NF-YB2 (nuclear factor Y, subunit B2)
- XPB2 (homolog of Xeroderma pigmentosum complementation group B 2)
- MED31 (SOH1 family protein)
- CAK4 (CDK-activating kinase 4)
- AT4G21010 (Transcription initiation factor TFIIE, beta subunit)
- NF-YB3 (nuclear factor Y, subunit B3)
- NF-YA3 (nuclear factor Y, subunit A3)
- TAF4 (TBP-associated factor 4)
- AT3G02160 (Bromodomain transcription factor)
- NF-YB4 (nuclear factor Y, subunit B4)
- NF-YB6 (nuclear factor Y, subunit B6)
- RAP74 (transcription initiation factor IIF subunit alpha RAP74)
- AT4G24440 (transcription initiation factor IIA gamma chain / TFIIA-gamma (TFIIA-S))
- GTF2H2 (general transcription factor II H2)
- AT1G07470 (Transcription factor IIA, alpha/beta subunit)
- TAFII21 (TATA binding protein associated factor 21kDa subunit)
- SWP (RNA polymerase II transcription mediator)
- NF-YB10 (nuclear factor Y, subunit B10)
- NF-YA4 (nuclear factor Y, subunit A4)
- NF-YA1 (nuclear factor Y, subunit A1)
- EER4 (Transcription initiation factor TFIID subunit A)
- AT3G61420 (BSD domain (BTF2-like transcription factors, Synapse-associated proteins and DOS2-like proteins))
- AT3G52270 (Transcription initiation factor IIF, beta subunit)
- AT5G59230 (transcription factor-like protein)
- CDKD1;3 (cyclin-dependent kinase D1;3)
- NF-YB5 (nuclear factor Y, subunit B5)
- NF-YA10 (nuclear factor Y, subunit A10)
- NF-YC2 (nuclear factor Y, subunit C2)
- AT1G18340 (basal transcription factor complex subunit-like protein)
- AT4G17020 (transcription factor-like protein)
- HAF01 (HAC13 protein (HAC13))
- NF-YA5 (nuclear factor Y, subunit A5)
- NF-YB7 (nuclear factor Y, subunit B7)
- XPB1 (DNA repair helicase XPB1-like protein)
